chemical homeostasis within a tissue
Homo sapiens, miEAA, miRPathDB GO Biological process mature

microRNAs (2):
hsa-miR-145-5p, hsa-miR-205-5p
